# craniofacial anomalies and anterior segment dysgenesis syndrome

Organism: Homo sapiens
Source: GenCC gene-disease validity submissions

Genes (1):
- VSX1 (visual system homeobox 1): limited (unknown, Labcorp Genetics (formerly Invitae)) PMID:15051220 PMID:25963163; limited (autosomal dominant, G2P) PMID:15051220

Identifier: MONDO:0013618
